Organism: Homo sapiens
Source: Probes & Drugs

Targets (17):
- HTR3A (5-hydroxytryptamine receptor 3A): biochemical pActivity 6.32
- ADRA2A (adrenoceptor alpha 2A): biochemical pActivity 6.32
- HTR1D (5-hydroxytryptamine receptor 1D): biochemical pActivity 6.87
- ADRA1A (adrenoceptor alpha 1A): biochemical pActivity 7.84
- DRD2 (dopamine receptor D2): biochemical pActivity 8.06
- HTR2A (5-hydroxytryptamine receptor 2A): biochemical pActivity 8.46; cellular pActivity 8.46
- HTR2C (5-hydroxytryptamine receptor 2C): biochemical pActivity 8.98; cellular pActivity 8.98
- HTR3C (5-hydroxytryptamine receptor 3C): biochemical pActivity 6.32
- DRD4 (dopamine receptor D4): biochemical pActivity 8.58
- HTR3E (5-hydroxytryptamine receptor 3E): biochemical pActivity 6.32
- HTR1A (5-hydroxytryptamine receptor 1A): biochemical pActivity 6.7
- DRD3 (dopamine receptor D3): biochemical pActivity 9.26
- HTR3B (5-hydroxytryptamine receptor 3B): biochemical pActivity 6.32
- ADRB3 (adrenoceptor beta 3): biochemical pActivity 6.06
- HRH1 (histamine receptor H1): biochemical pActivity 8.63; cellular pActivity 8.63
- HTR3D (5-hydroxytryptamine receptor 3D): biochemical pActivity 6.32
- ADRA2C (adrenoceptor alpha 2C): biochemical pActivity 6.06

Compound: PD086262
